# Hypocalcemia

Organism: Homo sapiens
Source: Enrichr library PheWeb 2019
Set type: genes mapped to variants associated with a trait
Resource: http://pheweb.sph.umich.edu/

Genes (10):
AP3M2, FBN2, FBXO11, JADE1, KCNC2, NABP1, NBPF3, RNGTT, TUSC1, ZIC3
